Organism: Homo sapiens
Source: MSigDB 2026.2.Hs, KEGG MEDICUS pathways

Members (9):
CTSS, CTSL, PSAP, CTSD, CTSK, CTSB, CTSE, CTSG, CTSV

Gene set: KEGG_MEDICUS_REFERENCE_PROSAPOSIN_PSAP_CLEAVAGE_INTO_SAPOSINS
Pathway Definition from KEGG: PSAP -- Cathepsins -> SAPA,SAPB,SAPC,SAPD. Prosaposin (PSAP) cleavage into saposins. Pathway ID: N02036. Pathway type: Reference. Pathway class: nt06551 Lysosome.
Exact source: N02036
